# regulation of protein targeting

Organism: Arabidopsis thaliana
Source: Gene Ontology annotations
Aspect: biological process
Evidence codes: IDA direct assay

Any process that modulates the frequency, rate or extent of protein targeting.

Genes annotated directly (1):
- EXO70E2 (exocyst subunit exo70 family protein E2): involved in, IDA PMID:19895414; IDA PMID:24307681

Identifier: GO:1903533
Parent terms: is a regulation of establishment of protein localization
Regulates: regulates protein targeting
